Gene set: Well-Differentiated Papillary Mesothelioma
Species: Homo sapiens
Database: Harmonizome dataset DisGeNET Gene-Disease Associations
Link: https://www.disgenet.org/browser/0/1/0/C1337012
Set type: disease
Association: gene-disease associations curated from genetic association studies
Measurement: genetic association by data aggregation from genome-wide association and other genetic association studies

Genes (9):
BAP1, CDC42, CDKN2A, E2F1, EZH2, L1CAM, NFKB1, PAX8, TRAF7
